Organism: Schizosaccharomyces pombe
Source: Gene Ontology annotations
Aspect: cellular component
Evidence codes: IBA biological aspect of ancestor; IEA electronic annotation; ISO sequence orthology

Genes annotated directly (4):
- sec62: part of, ISO
- sec67 (translocation subcomplex subunit Sec72): part of, ISO
- sec63: part of, ISO; IBA
- sec66 (translocation subcomplex subunit Sec66): part of, IEA; IBA

GO term: Sec62/Sec63 complex
A protein complex involved in the posttranslational targeting of proteins to the ER. In yeast, it is a tetrameric complex consisting of Sec62p, Sec63p, Sec71p and Sec72p.
Identifier: GO:0031207
Synonyms: ER protein translocation subcomplex; Sec62/63 complex
Parent terms: is a membrane protein complex; is a endoplasmic reticulum protein-containing complex; part of endoplasmic reticulum Sec complex
